Phenotype: endothelial blood brain barrier
Species: Danio rerio
Database: ZFIN single-gene phenotypes, by affected structure or process
Description: Blood vessel endothelium that restricts the passage of circulating substances from  the blood to the brain parenchyma while actively facilitating the passage of nutrients and removal of waste products.  The developing blood brain barrier undergoes a period of transcytosis and leaks that decrease as the mature form is established.  The barrier matures in a posterior to anterior direction.
Identifier: ZFA:0005927
Parent terms: is a continuous blood vessel endothelium
Aspect: zebrafish anatomy

Genes whose perturbation gives this phenotype (1):
- vps28 (VPS28 subunit of ESCRT-I): (increased permeability) vps28<zf3789/zf3789> ZDB-PUB-220326-8; (increased permeability) vps28<zf3789/zf3789>; s843Tg/s843Tg ZDB-PUB-220326-8
